Relations of Saccharomyces cerevisiae PRB1 in curated interaction databases, through Pathway Commons

PRB1 interacts with ATG12 (IntAct/BioGRID) [PMID 11805837]; CCR4 (BioGRID) [PMID 29158339]; LSM1 (IntAct/BioGRID) [PMID 10900456]; NDC1 (IntAct) [PMID 10688190]; SKP1 (IntAct/BioGRID) [PMID 11805837, 19882662]; SOD2 (IntAct) [PMID 16554755]; SSA1 (IntAct/BioGRID) [PMID 19536198, 22940862, 23217712, 26217697]; SSA2 (IntAct) [PMID 19536198]; TOM1 (BioGRID) [PMID 27552055].